GO term: DNA polymerase activity
Species: Bos taurus
Database: Gene Ontology annotations
Description: Catalysis of the reaction: a 2'-deoxyribonucleoside 5'-triphosphate + DNA(n) = diphosphate + DNA(n+1).
Identifier: GO:0034061
Parent terms: is a nucleotidyltransferase activity; is a catalytic activity, acting on DNA
Child terms with annotated genes: DNA-directed DNA polymerase activity (27); DNA nucleotidylexotransferase activity (1); RNA-directed DNA polymerase activity (13)
Aspect: molecular function
Evidence codes: IEA electronic annotation; ISS sequence or structural similarity

Genes annotated directly (7):
- DNTT (DNA nucleotidylexotransferase): enables, IEA; ISS
- POLB (DNA polymerase beta): enables, IEA; ISS
- POLD1 (DNA polymerase delta 1, catalytic subunit): enables, IEA; ISS
- POLL (DNA polymerase lambda): enables, IEA
- POLM (DNA polymerase mu): enables, IEA
- PRIMPOL (primase and DNA directed polymerase): enables, ISS; IEA
- TERT (telomerase reverse transcriptase): enables, IEA

Further genes annotated to more specific terms (24):
A0ABI0NQN4 A0ABI0NR23 A0ABI0NTA4 A0ABI0P1G1 A0ABI0P1R5 ADGB BABAM2 LYRM1 POLA1 POLD3 POLD4 POLE POLG POLG2 POLH POLI POLK POLN POLQ PTGES3 REV1 REV3L TEP1 TERF2
